GO term: kidney morphogenesis
Species: Rattus norvegicus
Database: Gene Ontology annotations
Description: Morphogenesis of a kidney. A kidney is an organ that filters the blood and excretes the end products of body metabolism in the form of urine.
Identifier: GO:0060993
Parent terms: is a animal organ morphogenesis; part of kidney development
Child terms with annotated genes: metanephros morphogenesis (26); regulation of kidney size (5); regulation of cell proliferation involved in kidney morphogenesis (1); kidney rudiment formation (3); nephron morphogenesis (83); pronephros morphogenesis (1)
Aspect: biological process
Evidence codes: IBA biological aspect of ancestor; IEA electronic annotation; IMP mutant phenotype; ISO sequence orthology

Genes annotated directly (5):
- Agtr2 (angiotensin II receptor, type 2): involved in, IMP PMID:18495111; IEA
- Ahr (aryl hydrocarbon receptor): involved in, ISO
- Nphp3 (nephrocystin 3): acts upstream of or within, ISO | involved in, IBA; IEA; ISO
- Prkx (protein kinase cAMP-dependent X-linked catalytic subunit): involved in, ISO
- Sox4 (SRY-box transcription factor 4): involved in, ISO

Genes annotated directly: acts upstream of or within, ISO (11):
- Vangl2 (VANGL planar cell polarity protein 2)
- Tshz3 (teashirt zinc finger homeobox 3)
- Gcnt1 (glucosaminyl (N-acetyl) transferase 1)
- Wnt9b (Wnt family member 9B)
- Gcnt4 (glucosaminyl (N-acetyl) transferase 4)
- Hnf1b (HNF1 homeobox B)
- Gcnt3 (glucosaminyl (N-acetyl) transferase 3, mucin type)
- Hs3st3b1 (heparan sulfate-glucosamine 3-sulfotransferase 3B1)
- Zmpste24 (zinc metallopeptidase STE24)
- Wwtr1 (WW domain containing transcription regulator 1)
- Wnt4 (Wnt family member 4)

Further genes annotated to more specific terms (87):
Hey1, Mir216b, Myc, Lhx1, Adamts16, Fgf2, Tmem59l, Pgf, Cd44, Agt, Smad4, Hoxd11, Nog, Fgf8, Commd5, Greb1l, Pbx1, Hes5, Klhl3, Dchs2, Pdgfrb, Sox9, Asxl1, Wt1, Six1,
Gpc3, Pax8, Fat4, Gdnf, Bcl2, Bmp4, Wnk4, Cited1, Ctns, Wnt11, Ctnnbip1, Tcf21, Irx2, Wnt6, Dlg1, Fgf10, Lzts2, Foxj1, Timeless, Gzf1, Hes1, Calb1, Lama5, Sall1, Ctnnb1,
Pkd1, Osr1, Hs2st1, Ilk, Hoxa11, Mir216a, Shh, Pax2, Grem1, Ppp3ca, Sox8, Fras1, Fgf1, Lgr4, Npnt, Dchs1, Hs3st3a1, Gli3, Eya1, Irx1, Ptch1, Smo, Irx3, Lrrk2, Kif26b,
Dspp, Tacstd2, Bmp2, Wnt1, Fmn1, Mir217, Wnt7b, Foxd1, Pspn, Six2, Erbb4, Gata3
